GLCE
Homo sapiens, miEAA, miRTarBase mature

microRNAs (27):
hsa-miR-142-3p, hsa-miR-143-5p, hsa-miR-218-5p, hsa-miR-302c-3p, hsa-miR-30a-5p, hsa-miR-30b-5p, hsa-miR-30c-5p, hsa-miR-30d-5p, hsa-miR-30e-5p, hsa-miR-3616-5p, hsa-miR-3929, hsa-miR-4263, hsa-miR-4473, hsa-miR-4478, hsa-miR-4795-5p, hsa-miR-484, hsa-miR-485-5p, hsa-miR-512-3p, hsa-miR-519a-3p, hsa-miR-519b-3p, hsa-miR-519c-3p, hsa-miR-520f-3p, hsa-miR-562, hsa-miR-573, hsa-miR-576-5p,
hsa-miR-636, hsa-miR-6884-5p
